response to starvation
Danio rerio, ZFIN single-gene phenotypes, by affected structure or process

Any process that results in a change in state or activity of a cell or an organism (in terms of movement, secretion, enzyme production, gene expression, etc.) as a result of a starvation stimulus, deprivation of nourishment.

Identifier: GO:0042594
Parent terms: is a response to stress; is a response to nutrient levels
Aspect: biological process

Genes whose perturbation gives this phenotype (1):
- slc16a6a (solute carrier family 16 member 6a): (process quality) slc16a6a<s951/s951>; gz2Tg; gz4Tg; m1018Tg (WIK) ZDB-PUB-120207-6; (decreased process quality) slc16a6a<s951/s951>; gz2Tg; gz4Tg; m1018Tg (WIK) ZDB-PUB-120207-6
